Organism: Mus musculus
Source: Alliance of Genome Resources curated wild-type expression (part 16 of 17)
Aspect: anatomical structure
Further genes annotated only to more specific terms: 3832

Genes expressed here, continued:
- Lcor: (TS19, RNA in situ) PMID:24952961; (TS26, RNA in situ) PMID:24952961; 4 more
- Aadat: (TS18, RT-PCR) PMID:10441733; (TS20, RT-PCR) PMID:10441733; 2 more
- Hnrnpf: (TS21, RT-PCR) PMID:16033648; (TS27, RT-PCR) PMID:16033648
- Srp9: (TS28, knock-in reporter) PMID:24194600
- Pigp: (TS23, RT-PCR) PMID:12466855; (TS27, RT-PCR) PMID:12466855; 2 more
- Ap2a1: (TS28, western) PMID:31388001; (TS28, western) PMID:7671305
- Igf2bp2 (insulin-like growth factor 2 mRNA binding protein 2): (TS28, immunohistochemistry) PMID:27184842; (TS28, western) PMID:21576258; 1 more
- U2af1: (TS28, RT-PCR) PMID:12466854; (TS17, RNA in situ) PMID:12466854; 2 more
- Mea1: (TS28, RT-PCR)
- Kat7: (TS28, RNA in situ) PMID:24952961; (TS24, RNA in situ) PMID:24952961; 3 more
- Celsr1: (TS19, RNA in situ) PMID:24952961; (TS21, RNA in situ) PMID:24952961; 3 more
- Dlx1: (TS26, RNA in situ) PMID:24952961; (TS24, RNA in situ) PMID:24952961; 5 more
- Mir19b-1: (TS23, RT-PCR) PMID:37679839
- Zfp831: (TS28, knock-in reporter) PMID:24194600
- Mycs: (TS19, RNA in situ) PMID:24952961
- Apbb1: (TS28, northern) PMID:8894693; (TS23, RNA in situ) PMID:21267068; 1 more
- Snrpa: (TS27, RT-PCR) PMID:16033648; (TS21, RT-PCR) PMID:16033648
- Traf3: (TS28, RNase protection) PMID:8660894; (TS28, northern) PMID:8660894
- Esrp2: (TS21, RT-PCR) PMID:16033648; (TS27, RT-PCR) PMID:16033648; 1 more
- Lingo3: (TS28, northern) PMID:18297755
- Zfp7: (TS23, RNA in situ) PMID:21267068
- Pcbp3: (TS17, RNA in situ) PMID:12466854; (TS21, RT-PCR) PMID:16033648; 2 more
- Pcdha10: (TS21, RT-PCR) PMID:24698270
- Lactb: (TS28, RT-PCR) PMID:32987154; (TS24, RNA in situ) PMID:15582152; 1 more
- Lmtk2: (TS26, RNA in situ) PMID:24952961; (TS24, RNA in situ) PMID:24952961; 2 more
- Nup153: (TS25, western) PMID:26510501
- Tnfrsf21: (TS23, RNA in situ) PMID:21267068
- Leo1: (TS17, RNA in situ) PMID:31940751
- Gls: (TS26, RNA in situ) PMID:24952961; (TS19, RNA in situ) PMID:24952961; 4 more
- Lrrtm1: (TS28, RNA in situ) PMID:24952961; (TS21, RNA in situ) PMID:24952961; 6 more
- Anpep: (TS28, RT-PCR) PMID:17360568; (TS28, immunohistochemistry) PMID:17360568
- Rbfox3 (RNA binding protein, fox-1 homolog (C. elegans) 3): (TS27, western) PMID:18620027; (TS28, western) PMID:19646951; 25 more
- BC005537: (TS24, RNA in situ) PMID:15582152; (TS22, RNA in situ) PMID:15582152
- Slc3a2: (TS28, northern) PMID:21711689; (TS28, RT-PCR) PMID:31396687; 2 more
- Katnb1: (TS28, knock-in reporter) PMID:24194600
- Rbp4: (TS28, knock-in reporter) PMID:24194600
- Frs3: (TS22, RNA in situ) PMID:15094036; (TS28, RT-PCR) PMID:11335123
- Selenok: (TS26, RT-PCR) PMID:21858002
- Tubb3: (TS28, western) PMID:18848628; (TS28, western) PMID:19806181; 58 more
- Pikfyve: (TS28, northern) PMID:15018809
- Comt (catechol-O-methyltransferase): (TS21, RNA in situ) PMID:24952961; (TS26, RT-PCR) PMID:14614146; 8 more
- Pdgfrb: (TS19, RNA in situ) PMID:24952961; (TS24, RNA in situ) PMID:24952961; 4 more
- Kcna5: (TS27, northern) PMID:1383027; (TS28, northern) PMID:1383027
- Mageb4: (TS28, RT-PCR) PMID:37451217
- Ghr: (TS28, RNase protection) PMID:7835269; (TS28, RT-PCR)
- Cr1l: (TS28, RT-PCR) PMID:8138038; (TS28, RT-PCR); 4 more
- Map3k11 (mitogen-activated protein kinase kinase kinase 11): (TS26, western) PMID:12897243
- Dnm3: (TS28, western) PMID:18985749; (TS25, RT-PCR) PMID:15885504; 2 more
- Ebf4: (TS24, RNA in situ) PMID:24952961; (TS28, RNA in situ) PMID:24952961; 3 more
- Metap2: (TS25, RNA in situ) PMID:14651920; (TS27, RNA in situ) PMID:14651920; 1 more
- Peg3 (paternally expressed 3): (TS22, RT-PCR) PMID:20168089; (TS28, northern) PMID:8563758; 6 more
- Hyi (hydroxypyruvate isomerase (putative)): (TS28, northern) PMID:19624305
- Sorcs3: (TS28, northern) PMID:24715575; (TS23, northern) PMID:24715575; 10 more
- Lhx1: (TS26, RNA in situ) PMID:24952961; (TS17, RNA in situ) PMID:24146773; 6 more
- Cdh20: (TS27, RNase protection) PMID:10433813; (TS28, RNase protection) PMID:10433813; 8 more
- Slc6a12: (TS28, RT-PCR); (TS28, RT-PCR) PMID:18985723
- Trp53: (TS28, western) PMID:19307306; (TS18, RT-PCR) PMID:25681390; 13 more
- Uspl1: (TS22, RT-PCR) PMID:19642194; (TS27, RT-PCR) PMID:19642194; 1 more
- Septin8: (TS28, RT-PCR) PMID:22575789
- Hey1: (TS23, northern) PMID:12947105; (TS27, northern) PMID:12947105; 10 more
- Adnp2: (TS25, RT-PCR) PMID:18179478; (TS24, RNA in situ) PMID:24952961; 8 more
- Stk32c: (TS28, knock-in reporter) PMID:24194600
- Cisd1: (TS28, RT-PCR) PMID:17376863
- Neu1: (TS28, RT-PCR) PMID:17883393; (TS28, RT-PCR) PMID:19506080; 7 more
- Asb8: (TS28, knock-in reporter) PMID:24194600
- Mir9-1: (TS25, northern) PMID:15845075; (TS24, northern) PMID:15845075; 9 more
- Bub1: (TS26, RT-PCR) PMID:8842733; (TS28, RT-PCR) PMID:8842733
- Aldh4a1: (TS24, RNA in situ) PMID:24952961; (TS21, RNA in situ) PMID:24952961; 2 more
- Dync1h1: (TS28, RT-PCR) PMID:16309881; (TS28, RT-PCR) PMID:12950100; 1 more
- Nisch: (TS28, knock-in reporter) PMID:24194600; (TS28, northern) PMID:11121431
- Ush1c: (TS28, RT-PCR) PMID:15461667; (TS28, western) PMID:15461667
- Stk39: (TS28, western) PMID:21907141; (TS28, RT-PCR) PMID:21907141
- Tmem14c: (TS28, northern) PMID:25157825; (TS28, RT-PCR) PMID:25157825
- Ampd2: (TS28, knock-in reporter) PMID:24194600
- Dph1: (TS28, northern) PMID:11527402; (TS26, western) PMID:14744934; 1 more
- Bex3: (TS28, RT-PCR) PMID:25143383; (TS28, RT-PCR) PMID:33100228; 1 more
- Khdc1a: (TS28, western) PMID:20668163; (TS28, RT-PCR) PMID:20668163
- Sgsm2: (TS28, northern) PMID:17509819; (TS28, RNA in situ) PMID:17509819
- Sesn1: (TS28, knock-in reporter) PMID:24194600
- Mknk1: (TS28, northern) PMID:9155017
- Odad1: (TS28, knock-in reporter) PMID:24194600
- Tagln: (TS28, RNase protection) PMID:8575061; (TS28, RT-PCR) PMID:16537907
- Vash1: (TS28, RT-PCR) PMID:29146868; (TS25, RT-PCR) PMID:29146868
- A1cf (APOBEC1 complementation factor): (TS21, RT-PCR) PMID:16033648; (TS28, knock-in reporter) PMID:24194600; 1 more
- Mthfd2l (methylenetetrahydrofolate dehydrogenase (NADP+ dependent) 2-like): (TS28, knock-in reporter) PMID:24194600; (TS28, RT-PCR) PMID:24733394
- Zgpat (zinc finger, CCCH-type with G patch domain): (TS23, RNA in situ) PMID:21267068
- Kcnc2: (TS28, western) PMID:21912965; (TS27, RT-PCR) PMID:21912965; 9 more
- Csrnp2: (TS28, northern) PMID:17726538
- Il31ra (interleukin 31 receptor A): (TS28, knock-in reporter) PMID:24194600
- B3galt1: (TS27, northern) PMID:12633872; (TS26, northern) PMID:12633872; 1 more
- Fkbp6: (TS24, RT-PCR) PMID:26025256
- Hmbs: (TS28, knock-in reporter) PMID:24194600
- Hsd17b12: (TS27, RNA in situ) PMID:14651920; (TS21, RNA in situ) PMID:14651920; 1 more
- Adh5: (TS28, knock-in reporter) PMID:24194600
- Emx1: (TS28, RNA in situ) PMID:8812118; (TS24, RNA in situ) PMID:24952961; 5 more
- D430004P15Rik (Riken cDNA D430004P15 gene): (TS24, RNA in situ) PMID:15582152; (TS22, RNA in situ) PMID:15582152
- Arpp21: (TS28, RT-PCR) PMID:19933188; (TS23, RT-PCR) PMID:19933188; 1 more
- Trh: (TS24, RNA in situ) PMID:24952961; (TS21, RNA in situ) PMID:24952961; 5 more
- Pabpn1: (TS27, RT-PCR) PMID:16033648; (TS21, RT-PCR) PMID:16033648
- Myh8 (myosin, heavy polypeptide 8, skeletal muscle, perinatal): (TS22, RNA in situ) PMID:21122108
- Slc6a5: (TS28, RNA in situ) PMID:24952961; (TS26, RNA in situ) PMID:24952961; 4 more
- Barx2: (TS28, knock-in reporter) PMID:24194600; (TS26, RNA in situ) PMID:24952961; 6 more
- Gzmk: (TS28, RT-PCR) PMID:10407175
- Ift46: (TS28, RT-PCR) PMID:25722189; (TS28, RNA in situ) PMID:25722189; 1 more
- Abhd2 (abhydrolase domain containing 2): (TS28, RT-PCR) PMID:11922611; (TS28, northern) PMID:15721306
- Rnf31: (TS28, western) PMID:14678832; (TS27, northern) PMID:14678832; 4 more
- Fgf13 (fibroblast growth factor 13): (TS26, RNA in situ) PMID:10644718; (TS22, RNA in situ) PMID:9232594; 1 more
- Irak1bp1: (TS28, northern) PMID:11096118
- Map3k7cl: (TS28, RT-PCR) PMID:12466854; (TS17, RNA in situ) PMID:12466854
- Rbmy: (TS27, RT-PCR) PMID:16033648; (TS21, RT-PCR) PMID:16033648; 1 more
- Pcdhga1: (TS28, RNA in situ) PMID:15964765; (TS25, northern) PMID:15964765; 3 more
- Ska3: (TS23, RNA in situ) PMID:21267068
- Col6a5: (TS27, RT-PCR) PMID:18276594; (TS28, RT-PCR) PMID:18276594
- Uqcrq: (TS28, RT-PCR) PMID:16901643; (TS28, RNA in situ) PMID:16901643
- Slc25a4: (TS28, western) PMID:9207786; (TS28, western) PMID:27048932; 3 more
- Oca2: (TS28, RT-PCR) PMID:10760285
- Smyd2: (TS28, RT-PCR) PMID:20305823; (TS28, northern) PMID:16805913; 1 more
- Aldoa: (TS22, RNA in situ) PMID:17626619; (TS28, knock-in reporter) PMID:24194600
- Bhlhb9: (TS23, RNA in situ) PMID:21267068
- Crlf1: (TS24, RNA in situ) PMID:24952961; (TS25, RT-PCR) PMID:12090754; 6 more
- Slc35h1: (TS28, knock-in reporter) PMID:24194600
- Tmtc2 (transmembrane and tetratricopeptide repeat containing 2): (TS23, RNA in situ) PMID:21267068
- Tnfrsf23: (TS28, northern) PMID:12102730; (TS22, RT-PCR) PMID:12102730; 1 more
- Wnt4: (TS24, RNA in situ) PMID:24952961; (TS19, RNA in situ) PMID:24952961; 7 more
- Tnfrsf22: (TS22, RT-PCR) PMID:12102730; (TS20, RT-PCR) PMID:12102730
- Hexim1: (TS28, RT-PCR) PMID:29091296; (TS19, RT-PCR) PMID:29091296; 2 more
- Mir26a-1: (TS27, northern) PMID:15845075; (TS23, northern) PMID:15845075; 5 more
- Cdkn2aip: (TS21, RT-PCR) PMID:16033648
- Ece2: (TS26, RNA in situ) PMID:24952961; (TS21, RNA in situ) PMID:24952961; 4 more
- Col9a1: (TS28, RNA in situ) PMID:24952961; (TS21, RNA in situ) PMID:24952961; 4 more
- Spock1: (TS28, RNA in situ) PMID:25138526; (TS28, RT-PCR) PMID:31202927
- Adipoq: (TS28, RT-PCR) PMID:20663797; (TS28, RT-PCR) PMID:18330590
- Syt9: (TS24, RT-PCR) PMID:17431699; (TS19, RT-PCR) PMID:17431699; 3 more
- Rnps1: (TS21, RT-PCR) PMID:16033648; (TS27, RT-PCR) PMID:16033648
- Rrad: (TS28, northern) PMID:16221735; (TS28, knock-in reporter) PMID:24194600
- Csnk2b: (TS24, RNA in situ) PMID:24952961; (TS21, RNA in situ) PMID:24952961; 5 more
- Ttyh1: (TS24, RNA in situ) PMID:24952961; (TS26, RNA in situ) PMID:24952961; 4 more
- Snai2: (TS19, RT-PCR) PMID:19998061; (TS17, RT-PCR) PMID:19998061; 1 more
- Hmx3: (TS24, RNA in situ) PMID:24952961; (TS28, RNA in situ) PMID:24952961; 3 more
- Cux1: (TS24, RNA in situ) PMID:24952961; (TS23, western) PMID:1363085; 12 more
- Eno3: (TS28, RT-PCR)
- Snord116: (TS28, northern) PMID:11007541; (TS28, northern) PMID:18166085
- Samsn1: (TS27, RT-PCR) PMID:12466855; (TS17, RNA in situ) PMID:12466854
- Efcab14: (TS28, knock-in reporter) PMID:24194600
- Mthfd2: (TS23, RT-PCR) PMID:34702858; (TS28, RT-PCR) PMID:24733394; 6 more
- Pds5b (PDS5 cohesin associated factor B): (TS28, RT-PCR) PMID:17652350; (TS26, western) PMID:17652350; 2 more
- Nanog (Nanog homeobox): (TS23, RT-PCR) PMID:20646110; (TS28, RT-PCR) PMID:20646110; 2 more
- Adar: (TS27, western) PMID:19420382; (TS27, RT-PCR) PMID:16033648; 6 more
- Pde9a: (TS23, RNA in situ) PMID:21267068; (TS17, RNA in situ) PMID:12466854; 1 more
- Arhgdib: (TS23, RNA in situ) PMID:21267068; (TS28, northern) PMID:7512369
- Tmem114: (TS28, RT-PCR) PMID:21276448
- Cdh6 (cadherin 6): (TS28, western) PMID:11171339; (TS23, RT-PCR) PMID:22102170; 7 more
- Opa3: (TS26, RNA in situ) PMID:27106103; (TS28, western) PMID:21613372; 1 more
- Ccn5 (cellular communication network factor 5): (TS22, immunohistochemistry) PMID:18481203; (TS24, immunohistochemistry) PMID:18481203; 1 more
- Armc10: (TS28, RT-PCR) PMID:7607678; (TS28, northern) PMID:7607678
- Cdc73: (TS28, western) PMID:18212049; (TS28, RT-PCR) PMID:18212049; 2 more
- Fgf15 (fibroblast growth factor 15): (TS22, RNA in situ) PMID:9310317; (TS28, knock-in reporter) PMID:24194600; 6 more
- Arhgap39: (TS23, RNA in situ) PMID:21267068; (TS28, western) PMID:28368047
- Cacna1b: (TS26, RNA in situ) PMID:24952961; (TS28, RNA in situ) PMID:24952961; 4 more
- Pex26: (TS28, knock-in reporter) PMID:24194600
- Bbs4: (TS28, knock-in reporter) PMID:24194600
- Prkaa1: (TS25, western) PMID:27215380; (TS26, northern) PMID:10098881; 4 more
- Slit1: (TS21, RNA in situ) PMID:24952961; (TS28, knock-in reporter) PMID:24194600; 5 more
- Sfxn4: (TS28, knock-in reporter) PMID:24194600
- Cd200r2 (Cd200 receptor 2): (TS23, RNA in situ) PMID:21267068
- Dnah8: (TS28, RT-PCR) PMID:25519132
- Trim54: (TS28, northern) PMID:10953002
- Triqk: (TS28, RT-PCR) PMID:18828657
- Sbds: (TS28, northern) PMID:16914746; (TS28, western) PMID:16914746; 1 more
- Wdpcp: (TS28, RNA in situ) PMID:34518561; (TS22, RNA in situ) PMID:34518561; 1 more
- Mc2r: (TS28, RT-PCR) PMID:21050473
- Dnajc3: (TS28, RT-PCR)
- Frem3 (Fras1 related extracellular matrix protein 3): (TS20, immunohistochemistry) PMID:24101214
- Bmal2: (TS28, RNA in situ) PMID:24952961; (TS24, RNA in situ) PMID:24952961
- Dcx: (TS17, knock-in reporter) PMID:21162077; (TS19, RNA in situ) PMID:24952961; 27 more
- Col6a1: (TS20, RT-PCR) PMID:8806434; (TS21, RT-PCR) PMID:8806434; 6 more
- Pcdhgc3: (TS25, western) PMID:15964765; (TS28, RNA in situ) PMID:15964765; 6 more
- Tada1: (TS28, knock-in reporter) PMID:24194600
- Sertad2: (TS19, RNA in situ) PMID:24952961; (TS24, RNA in situ) PMID:24952961; 3 more
- Ryr2 (ryanodine receptor 2, cardiac): (TS24, western) PMID:11860456; (TS28, northern) PMID:9986730; 11 more
- Wasf2: (TS21, western) PMID:16723544; (TS28, western) PMID:16723544; 4 more
- Pafah1b3: (TS28, RT-PCR); (TS19, RNA in situ) PMID:22522921
- Fgf5: (TS21, northern) PMID:2318343; (TS27, RT-PCR) PMID:9786939; 6 more
- Vwc2: (TS26, RT-PCR) PMID:17400546; (TS22, RT-PCR) PMID:17400546; 8 more
- Cntn1: (TS28, RNase protection) PMID:11687277; (TS24, RNA in situ) PMID:24952961; 4 more
- Ttl: (TS26, western) PMID:15899979
- Spry1: (TS27, western) PMID:31300484; (TS28, northern) PMID:10498682; 1 more
- Cdc40: (TS27, RT-PCR) PMID:16033648; (TS21, RT-PCR) PMID:16033648
- Clvs1 (clavesin 1): (TS28, knock-in reporter) PMID:24194600
- Il10rb: (TS22, northern) PMID:12584606; (TS27, northern) PMID:12584606; 7 more
- Add1: (TS28, western) PMID:18723693
- Lck: (TS20, immunohistochemistry); (TS17, immunohistochemistry)
- Axin1: (TS21, western) PMID:21940452; (TS28, RNA in situ) PMID:24952961; 15 more
- Itga2: (TS28, RT-PCR)
- Ptbp2: (TS28, RNA in situ) PMID:11231079; (TS28, western) PMID:27791185; 5 more
- Csnk1d: (TS24, RNA in situ) PMID:24952961; (TS28, RNA in situ) PMID:24952961; 4 more
- Rab18: (TS24, RNA in situ) PMID:15582152; (TS22, RNA in situ) PMID:15582152
- Arl6ip1: (TS28, knock-in reporter) PMID:24194600
- Mir124a-2: (TS25, northern) PMID:15845075; (TS21, northern) PMID:15845075; 10 more
- Ntng2: (TS24, RNA in situ) PMID:24952961; (TS21, RNA in situ) PMID:24952961; 9 more
- Ahr: (TS19, RNA in situ) PMID:8589437; (TS20, immunohistochemistry) PMID:8589437; 6 more
- Birc6: (TS28, northern) PMID:9628897; (TS28, western) PMID:9628897
- Cbr3: (TS17, RNA in situ) PMID:12466854; (TS28, RT-PCR) PMID:12466854
- Pcdhg: (TS25, RT-PCR) PMID:19956686
- Psmd4 (proteasome (prosome, macropain) 26S subunit, non-ATPase, 4): (TS23, RT-PCR) PMID:12466855; (TS27, RT-PCR) PMID:12466855
- Fkbp15: (TS23, RNA in situ) PMID:21267068; (TS26, western) PMID:16756961
- Adcy5: (TS27, western) PMID:19734365; (TS28, western) PMID:19734365; 1 more
- Naip4: (TS28, RT-PCR) PMID:11030753
- Pink1 (PTEN induced putative kinase 1): (TS25, RNA in situ) PMID:20068297; (TS28, knock-in reporter) PMID:24194600; 5 more
- Mosmo: (TS21, RNA in situ) PMID:34486668
- Ccn1: (TS21, RT-PCR) PMID:23863479; (TS21, RNA in situ) PMID:24952961; 4 more
- Slc9a5: (TS28, RT-PCR) PMID:23677982
- Lhx8: (TS21, RNA in situ) PMID:24952961; (TS19, RNA in situ) PMID:24952961; 5 more
- Frmd7: (TS19, RT-PCR) PMID:19265863; (TS26, RT-PCR) PMID:19265863; 9 more
- Gal3st1: (TS19, RT-PCR) PMID:14730700; (TS26, RT-PCR) PMID:17883393; 10 more
- Hsf1: (TS19, RNA in situ) PMID:24952961; (TS28, RT-PCR) PMID:19633360; 10 more
- Hoxb4 (homeobox B4): (TS21, RNA in situ) PMID:24952961; (TS28, RNA in situ) PMID:24952961; 3 more
- Mrpl9: (TS28, RT-PCR) PMID:32987154
- Cfap100: (TS28, RT-PCR) PMID:15953540
- Vangl1: (TS22, RNA in situ) PMID:16487141; (TS21, RT-PCR) PMID:20534871; 2 more
- Efnb1: (TS21, RNA in situ) PMID:24952961; (TS24, RNA in situ) PMID:24952961; 4 more
- Mir29c: (TS24, northern) PMID:15845075; (TS28, RT-PCR) PMID:25352418; 9 more
- Fxn (frataxin): (TS28, northern) PMID:9241270
- Ptprd: (TS24, western) PMID:27026654; (TS28, western) PMID:27026654
- Bcl9: (TS21, RNA in situ) PMID:24952961; (TS28, RNA in situ) PMID:24952961; 3 more
- Clstn3: (TS28, knock-in reporter) PMID:24194600; (TS26, western) PMID:24613359; 4 more
- Bsx: (TS26, RNA in situ) PMID:24952961; (TS19, RNA in situ) PMID:24952961; 3 more
- Kl: (TS26, western) PMID:25037225
- Ep300 (E1A binding protein p300): (TS28, RT-PCR) PMID:31600191
- Inhba: (TS24, RNA in situ) PMID:24952961; (TS28, RNA in situ) PMID:24952961; 2 more
- Pabpc1: (TS28, RT-PCR) PMID:15630085; (TS28, RT-PCR) PMID:28653618; 6 more
- Mtdh: (TS20, RT-PCR) PMID:20736086; (TS26, RT-PCR) PMID:20736086; 4 more
- Egfl7: (TS28, RT-PCR) PMID:15162510; (TS21, RNA in situ) PMID:14592969
- Fam217b (family with sequence similarity 217, member B): (TS28, knock-in reporter) PMID:24194600
- Fbl: (TS28, western) PMID:28337219; (TS21, western) PMID:28337219; 2 more
- Tdrd7: (TS27, RT-PCR) PMID:16033648; (TS21, RT-PCR) PMID:16033648
- Cbln4 (cerebellin 4 precursor protein): (TS26, RNA in situ) PMID:24952961; (TS27, RT-PCR) PMID:16930405; 13 more
- Grik5 (glutamate receptor, ionotropic, kainate 5 (gamma 2)): (TS28, RT-PCR); (TS24, RNA in situ) PMID:24952961; 5 more
- Dbx1: (TS23, RNase protection) PMID:7811640; (TS26, RNA in situ) PMID:24952961; 6 more
- Pdss2 (prenyl (solanesyl) diphosphate synthase, subunit 2): (TS28, knock-in reporter) PMID:24194600
- Myh10: (TS27, western) PMID:9356462; (TS28, RNA in situ) PMID:24952961; 10 more
- Epc1: (TS28, northern) PMID:9735366; (TS28, western) PMID:17192267; 1 more
- Fktn: (TS28, RT-PCR) PMID:12408965; (TS28, northern) PMID:12408965; 3 more
- Acads: (TS28, northern) PMID:10754102; (TS21, immunohistochemistry) PMID:36743291
- Mfn2: (TS20, western) PMID:20335458
- U2af2: (TS27, RT-PCR) PMID:16033648; (TS21, RT-PCR) PMID:16033648
- Slc19a1: (TS28, RT-PCR) PMID:12466854; (TS17, RNA in situ) PMID:12466854
- Cdc7: (TS23, RNA in situ) PMID:21267068; (TS28, northern) PMID:9722556
- Atf4: (TS20, western) PMID:20724472; (TS24, western) PMID:20724472; 26 more
- Fam89b: (TS24, western) PMID:10512749; (TS21, northern) PMID:10512749; 1 more
- Rasal2: (TS23, RNA in situ) PMID:21267068
- Hcrtr2: (TS28, RNA in situ) PMID:24952961; (TS28, RT-PCR) PMID:15256537
- Mta2: (TS28, RNA in situ) PMID:24952961; (TS26, RNA in situ) PMID:24952961; 3 more
- Phf5a: (TS19, RNA in situ) PMID:24146773
- Pgam1: (TS21, RNA in situ) PMID:14651920; (TS25, RNA in situ) PMID:14651920; 1 more
- Fendrr: (TS28, RT-PCR) PMID:24939938; (TS20, RT-PCR) PMID:24939938
- Nrarp: (TS17, RNA in situ) PMID:24146773; (TS19, RNA in situ) PMID:24146773; 1 more
- Nfya: (TS26, RNA in situ) PMID:24952961; (TS28, western) PMID:8157699; 4 more
- Pcdha1: (TS23, northern) PMID:11401448; (TS28, northern) PMID:11401448; 5 more
- Ccnd2: (TS26, RNA in situ) PMID:15378605; (TS28, RNA in situ) PMID:15378605; 7 more
- Htr4: (TS27, immunohistochemistry) PMID:19998416; (TS28, RNA in situ) PMID:24952961; 3 more
- Snx15: (TS28, western) PMID:26115702; (TS20, western) PMID:26115702; 5 more
- Fbxo6: (TS28, northern) PMID:12939278; (TS27, northern) PMID:12939278
- Phf21a: (TS24, western) PMID:39395799; (TS26, western) PMID:39395799; 11 more
- Klhl8: (TS28, knock-in reporter) PMID:24194600
- Fzd4: (TS24, RNA in situ) PMID:24952961; (TS28, RNA in situ) PMID:24952961; 3 more
- Myh14: (TS28, RT-PCR) PMID:14594953; (TS28, RT-PCR) PMID:19240025; 2 more
- Ablim3: (TS28, northern) PMID:17194709
- Mup5: (TS23, RNA in situ) PMID:21267068
- Cd164: (TS24, RNA in situ) PMID:24952961; (TS28, northern) PMID:10491205; 5 more
- Pparg: (TS21, RNA in situ) PMID:24952961; (TS28, RNA in situ) PMID:24952961; 3 more
- Midn: (TS28, northern) PMID:10974535; (TS28, RT-PCR) PMID:10974535
- Arl6: (TS28, RT-PCR) PMID:20333246
- Vwa2: (TS27, RT-PCR) PMID:14506275
- Tfb2m: (TS28, RT-PCR)
- Xlr3a: (TS27, RT-PCR) PMID:15908953
- Fyn: (TS27, RNA in situ) PMID:14651920; (TS24, RNA in situ) PMID:24952961; 17 more
- Fhdc1: (TS23, RT-PCR) PMID:26272686; (TS28, RT-PCR) PMID:26272686; 1 more
- Zfp954: (TS23, RNA in situ) PMID:21267068
- Lepr: (TS17, RT-PCR) PMID:10854577; (TS28, RT-PCR); 8 more
- Men1: (TS25, RNA in situ) PMID:9824159; (TS28, northern) PMID:10341092; 3 more
- Fzd5: (TS21, RNA in situ) PMID:24952961; (TS28, RNA in situ) PMID:24952961; 3 more
- Slc16a2: (TS21, RNA in situ) PMID:24952961; (TS24, RNA in situ) PMID:24952961; 6 more
- Tnf (tumor necrosis factor): (TS28, northern) PMID:8148154; (TS21, immunohistochemistry) PMID:35609421; 19 more
- Duoxa1: (TS28, western) PMID:20233719; (TS27, western) PMID:20233719; 4 more
- Ccm2: (TS28, RNA in situ) PMID:16455310
- Nat1: (TS28, knock-in reporter) PMID:24194600
- Ctnnd2 (catenin delta 2): (TS23, western) PMID:10753311; (TS28, western) PMID:9342840; 4 more
- Rimkla: (TS28, northern) PMID:21454531; (TS28, RT-PCR) PMID:21454531
- Tbce: (TS23, RNA in situ) PMID:21267068
- Gfm2: (TS23, RNA in situ) PMID:21267068
- Ddx3y: (TS27, RT-PCR) PMID:12023983; (TS21, northern) PMID:12023983; 5 more
- Tfip11: (TS21, RT-PCR) PMID:16033648; (TS27, RT-PCR) PMID:16033648; 1 more
- Aldh3a1: (TS28, RT-PCR) PMID:12128098
- Ptgdr: (TS28, RT-PCR)
- Neurl1a: (TS28, northern) PMID:11585928; (TS28, RT-PCR) PMID:11997106
- Foxk2: (TS26, RNA in situ) PMID:24952961; (TS24, RNA in situ) PMID:24952961; 3 more
- Amdhd1: (TS28, knock-in reporter) PMID:24194600
- Plce1: (TS20, RNA in situ) PMID:12752375; (TS23, RNA in situ) PMID:12752375; 1 more
- Nrip3: (TS24, RNA in situ) PMID:24952961; (TS26, RNA in situ) PMID:24952961; 2 more
- Kcna3: (TS27, northern) PMID:1383027; (TS22, western) PMID:39747033; 1 more
- Zfp81: (TS28, RT-PCR) PMID:15112104
- Pfdn6: (TS28, knock-in reporter) PMID:24194600; (TS28, RT-PCR) PMID:15112104
- Tcf12: (TS28, northern) PMID:8001124; (TS28, northern) PMID:8261111; 7 more
- Adipor1: (TS28, knock-in reporter) PMID:24194600; (TS28, RT-PCR); 2 more
- Ano1 (anoctamin 1, calcium activated chloride channel): (TS22, RNA in situ) PMID:17953485
- Cxxc4: (TS23, RNA in situ) PMID:21267068; (TS21, RNA in situ) PMID:24952961; 4 more
- Gna11: (TS28, western) PMID:9687499; (TS28, knock-in reporter) PMID:24194600
- Irf2bp2: (TS25, immunohistochemistry) PMID:20702774
- Bglap3: (TS28, RT-PCR) PMID:8288580
- Mgat5b: (TS28, RNA in situ) PMID:24952961; (TS28, RNA in situ) PMID:22715095; 6 more
- Myl9: (TS26, western) PMID:20067919
- Sccpdh: (TS28, RNA in situ) PMID:24952961
- Alx4: (TS28, RNA in situ) PMID:24952961; (TS22, RNA in situ) PMID:21122108; 4 more
- Slc35d1: (TS28, knock-in reporter) PMID:24194600
- Osbpl11: (TS28, RT-PCR) PMID:12215260
- Bcs1l: (TS23, immunohistochemistry) PMID:17049929; (TS25, immunohistochemistry) PMID:17049929; 4 more
- Ryr1: (TS20, western) PMID:11860456; (TS26, RT-PCR) PMID:11860456; 10 more
- Cnmd: (TS22, RNA in situ) PMID:15582152; (TS24, RNA in situ) PMID:15582152
- Herc3: (TS23, RNA in situ) PMID:21267068
- Chrd: (TS28, northern) PMID:9782094; (TS28, northern) PMID:11401399
- Fbxw9: (TS28, knock-in reporter) PMID:24194600
- Acss2: (TS17, RNA in situ) PMID:12049778; (TS21, immunohistochemistry) PMID:36743291; 4 more
- Gpr183: (TS28, knock-in reporter) PMID:24194600
- Rexo2: (TS28, knock-in reporter) PMID:24194600
- Exosc7: (TS28, RT-PCR) PMID:37940010
- Flcn (folliculin): (TS28, RT-PCR) PMID:19850877; (TS28, knock-in reporter) PMID:19843504
- Sfrp4: (TS26, RNA in situ) PMID:24952961; (TS24, RNA in situ) PMID:24952961; 1 more
- Nicn1: (TS23, RNA in situ) PMID:21267068
- Rabep1: (TS28, RT-PCR) PMID:12119113
- Zbtb22: (TS28, RT-PCR) PMID:15112104
- Rbm19: (TS27, RT-PCR) PMID:16033648; (TS21, RT-PCR) PMID:16033648
- Dnhd1: (TS28, knock-in reporter) PMID:24194600
- Usp2: (TS28, knock-in reporter) PMID:24194600; (TS20, RT-PCR) PMID:25681390; 7 more
- Kmt2c: (TS28, RT-PCR) PMID:16459028; (TS21, RNA in situ) PMID:24952961; 4 more
- Acvr2a: (TS21, RNA in situ) PMID:24952961; (TS21, RNA in situ) PMID:7821227; 7 more
- Slc38a3: (TS23, RNA in situ) PMID:21267068
- Qrich1: (TS28, RT-PCR) PMID:30281152
- Hnrnpd: (TS22, RNA in situ) PMID:15582152; (TS24, RNA in situ) PMID:15582152; 5 more
- Ube2l3: (TS28, northern) PMID:8901595
- Rida: (TS28, RT-PCR)
- Rogdi: (TS22, RNA in situ) PMID:15582152; (TS22, RNA in situ) PMID:38172607; 4 more
- Bhlhe22: (TS26, RNA in situ) PMID:24952961; (TS24, RNA in situ) PMID:24952961; 3 more
- Nabp1: (TS28, RT-PCR) PMID:23459151
- Dnajc30: (TS28, knock-in reporter) PMID:24194600
- P2rx5: (TS21, RT-PCR) PMID:23271560; (TS21, immunohistochemistry) PMID:23271560; 6 more
- Izumo1r: (TS28, RT-PCR) PMID:11111049
- Rsl1d1: (TS28, northern) PMID:17158916
- H2-T24: (TS22, RT-PCR) PMID:18416856
- Csnk1g1: (TS21, RNA in situ) PMID:24952961; (TS24, RNA in situ) PMID:24952961; 2 more
- Hnf4a: (TS28, RT-PCR) PMID:18803630; (TS28, RT-PCR) PMID:24982181
- Cd24a: (TS19, RT-PCR) PMID:19998061; (TS24, RNA in situ) PMID:24952961; 6 more
- Camk2b: (TS23, RNA in situ) PMID:21267068; (TS28, RT-PCR); 1 more
- Ffar3: (TS28, RT-PCR) PMID:21518883
- Als2: (TS28, northern) PMID:18558633; (TS28, RT-PCR) PMID:18558633; 5 more
- Pi4k2a: (TS28, western) PMID:19581584
- Stim2: (TS28, knock-in reporter) PMID:24194600
- Gfpt1: (TS28, knock-in reporter) PMID:24194600
- Armc2: (TS28, knock-in reporter) PMID:24194600
- Ppp2r5d (protein phosphatase 2, regulatory subunit B', delta): (TS28, northern) PMID:15095873
- Sycp1: (TS28, RT-PCR) PMID:8842733
- Setd7: (TS21, RNA in situ) PMID:24952961; (TS28, RNA in situ) PMID:24952961; 3 more
- Nol4: (TS23, RNA in situ) PMID:21267068
- Mex3b: (TS28, RT-PCR) PMID:25519132; (TS28, knock-in reporter) PMID:24194600
- Gpr34: (TS28, RT-PCR) PMID:16338117
- Pbx1: (TS28, RT-PCR) PMID:11335119
- Zfp207: (TS21, RNA in situ) PMID:24952961; (TS26, RNA in situ) PMID:24952961; 4 more
- Nedd9: (TS17, western) PMID:18282814; (TS17, immunohistochemistry) PMID:18282814
- Rab8b: (TS28, RT-PCR) PMID:37042948
- Cux2: (TS26, RNA in situ) PMID:24952961; (TS23, RNA in situ) PMID:21122108; 7 more
- Csrp1: (TS28, northern) PMID:9815145
- Tshz1: (TS19, RNA in situ) PMID:24952961; (TS24, RNA in situ) PMID:24952961; 3 more
- Cemip: (TS28, northern) PMID:11247670
- Tsc2: (TS28, northern) PMID:8777431; (TS24, RNA in situ) PMID:24952961; 13 more
- Hoxb3os: (TS28, RT-PCR) PMID:29716997
- Tyro3 (TYRO3 protein tyrosine kinase 3): (TS26, RNA in situ) PMID:24952961; (TS28, RT-PCR) PMID:8889809; 9 more
- Hyls1: (TS23, RNA in situ) PMID:15843405; (TS27, RT-PCR) PMID:15843405; 2 more
- Ube2g2: (TS28, RT-PCR) PMID:12466854; (TS17, RNA in situ) PMID:12466854
- Ferd3l: (TS26, RNA in situ) PMID:24952961; (TS28, RNA in situ) PMID:24952961; 4 more
- Usp8 (ubiquitin specific peptidase 8): (TS28, western) PMID:20633544; (TS28, western) PMID:11500497; 2 more
- Psd: (TS23, RNA in situ) PMID:21267068; (TS28, RNA in situ) PMID:16707115; 13 more
- Mthfd1: (TS23, RT-PCR) PMID:34702858; (TS28, RT-PCR) PMID:24733394; 6 more
- Cep164 (centrosomal protein 164): (TS27, knock-in reporter) PMID:31990917; (TS28, knock-in reporter) PMID:24194600; 1 more
- Ppp1r14b: (TS22, RNA in situ) PMID:8670283; (TS28, northern) PMID:8670283
- Clmp: (TS28, western) PMID:33408624; (TS28, RNA in situ) PMID:33408624
- Dcun1d4: (TS24, RNA in situ) PMID:24952961; (TS28, RNA in situ) PMID:24952961; 2 more
- Ints10: (TS28, knock-in reporter) PMID:24194600
- Kcnh1: (TS28, RT-PCR)
- Pdk4: (TS28, knock-in reporter) PMID:24194600
- Rspo3 (R-spondin 3): (TS26, RNA in situ) PMID:24952961; (TS24, RNA in situ) PMID:24952961; 4 more
- Mcm9: (TS28, RT-PCR) PMID:21987787
- H2-Q2: (TS22, RT-PCR) PMID:18416856
- Sppl3: (TS22, RNA in situ) PMID:15582152; (TS24, RNA in situ) PMID:15582152
- Lime1: (TS23, RNA in situ) PMID:21267068
- Lnx1: (TS28, northern) PMID:9535908
- D430041D05Rik: (TS24, RNA in situ) PMID:10568747
- Lztr1: (TS28, knock-in reporter) PMID:34222248
- Sry: (TS23, RT-PCR) PMID:11085593; (TS19, RT-PCR) PMID:11085593; 4 more
- Ppt2: (TS28, knock-in reporter) PMID:24194600
- Tmem119 (transmembrane protein 119): (TS28, RT-PCR) PMID:31202927; (TS26, RNA in situ) PMID:24952961; 6 more
- Fnta: (TS28, RT-PCR); (TS28, knock-in reporter) PMID:24194600
- Tmem44: (TS23, RNA in situ) PMID:21267068
- Mir34b: (TS28, RT-PCR) PMID:24982181
- Esyt2: (TS28, RT-PCR) PMID:27399837; (TS28, RT-PCR) PMID:25486202
- Anp32a: (TS24, RT-PCR) PMID:25866766; (TS24, western) PMID:25866766; 6 more
- Tbc1d15: (TS28, northern) PMID:10714688
- Hivep1 (human immunodeficiency virus type I enhancer binding protein 1): (TS26, RNA in situ) PMID:24952961; (TS19, RNA in situ) PMID:24952961; 4 more
- Psmd9: (TS28, RT-PCR) PMID:15939374
- Atf7ip2: (TS21, RT-PCR) PMID:17431699; (TS22, RT-PCR) PMID:16850184
- Ppfia4: (TS28, RT-PCR) PMID:19013515; (TS26, western) PMID:21618221; 8 more
- Naa12: (TS28, RT-PCR) PMID:34355692
- Ramp1: (TS28, northern) PMID:10854696; (TS28, knock-in reporter) PMID:24194600; 1 more
- Alg11: (TS28, knock-in reporter) PMID:24194600
- Nrg2: (TS28, RNA in situ) PMID:24952961; (TS28, RT-PCR) PMID:15306553; 4 more
- Lhfpl3: (TS28, RT-PCR) PMID:26964900
- Rapgef5: (TS26, RNA in situ) PMID:24952961; (TS20, RNA in situ) PMID:31163262; 7 more
- Asap2: (TS24, western) PMID:25982384
- Socs3: (TS24, northern) PMID:10867663; (TS28, northern) PMID:10867663; 7 more
- Vtcn1: (TS28, RT-PCR) PMID:12920180
- Ndfip1: (TS23, RNA in situ) PMID:21267068; (TS27, RNA in situ) PMID:14651920; 3 more
- Naip5: (TS28, RT-PCR) PMID:11030753
- Csf1: (TS26, RNA in situ) PMID:24952961; (TS25, nuclease S1) PMID:8207122; 13 more
- Gngt1: (TS28, RT-PCR) PMID:8858601
- Dnajc2: (TS28, RT-PCR); (TS28, RT-PCR) PMID:7607678
- Gck: (TS28, RT-PCR)
- Adam2: (TS28, RT-PCR)
- Lama4: (TS28, knock-in reporter) PMID:24194600
- Scaf8: (TS21, RT-PCR) PMID:16033648; (TS27, RT-PCR) PMID:16033648
- Nol3: (TS28, RT-PCR) PMID:15537664
- Myo9a: (TS28, northern) PMID:10409426; (TS24, RNA in situ) PMID:10409426
- Cldn8: (TS17, RNA in situ) PMID:12466854
- Scara5: (TS28, northern) PMID:23499552

Structure: brain
Identifier: EMAPA:16894
Parent terms: is a organ; part of central nervous system; part of head
Child terms with annotated genes: forebrain (9265); hindbrain (7018); midbrain (5710); brain venous system (4); brain meninges (305); brain ventricle (649); brain floor plate (10); brainstem (2765); brain ventricular layer (3784); brain marginal layer (11); brain mantle layer (42); choroid plexus (2708); brain subventricular zone (1341); midbrain-hindbrain junction (202); brain blood vessel (87); brain ependyma (126); brain gray matter (7433); brain vascular element (180); brain white matter (337); circumventricular organ (13); forebrain-midbrain boundary region (1002); brain roof plate (1935); brain ventricle and choroid plexus (2866); neuromere (282)
